Organism: Candidozyma auris
Source: Gene Ontology annotations
Aspect: molecular function
Evidence codes: IEA electronic annotation

Genes annotated directly (1):
- B9J08_000881: enables, IEA

GO term: MAP kinase kinase activity
Catalysis of the concomitant phosphorylation of threonine (T) and tyrosine (Y) residues in a T-X-Y motif in the activation loop of a MAP kinase (MAPK) substrate.
Identifier: GO:0004708
Synonyms: ERK activator kinase activity; MAPK activator activity; MAPKK activity
Parent terms: is a protein serine/threonine/tyrosine kinase activity
